translation initiation factor activity
Candida albicans SC5314, Gene Ontology annotations

Functions in the initiation of ribosome-mediated translation of mRNA into a polypeptide.

Identifier: GO:0003743
Parent terms: is a translation factor activity
Aspect: molecular function
Evidence codes: IBA biological aspect of ancestor; IEA electronic annotation; IGI genetic interaction; ISO sequence orthology; ISS sequence or structural similarity; NAS non-traceable author statement

Genes annotated directly (8):
- CAALFM_C307420WA (uncharacterized protein): enables, IEA | contributes to, IBA
- CAALFM_C400770CA (uncharacterized protein): enables, IEA
- DED1 (DEAD-box ATP-dependent RNA helicase): enables, IEA
- EIF4E (translation initiation factor eIF4E): enables, IGI with SGD:S000005499 PMID:20491942; IEA; IBA
- FUN12 (translation initiation factor eIF5B): enables, IGI with SGD:S000000033 PMID:18414002; ISO PMID:18414002; IBA
- GCD6 (translation initiation factor eIF2B catalytic subunit epsilon): enables, ISS PMID:9161422; IBA
- HCR1 (translation initiation factor eIF3 subunit j): enables, NAS PMID:15470236
- TIF (translation initiation factor eIF4A): enables, ISS PMID:8971628; IBA

Genes annotated directly: enables, IEA; IBA (4):
- CAALFM_C101900CA (uncharacterized protein)
- CAALFM_C504290CA (uncharacterized protein)
- SUI2 (translation initiation factor eIF2 subunit alpha)
- TIF4631 (translation initiation factor eIF4G)

Genes annotated directly: enables, IBA (12):
GCD11 TIF35 SUI1 GCD1 IFM1 TIF11 TIF5 TIF34 SUI3 GCD2 GCD7 CAALFM_C102430CA

Genes annotated directly: contributes to, IBA (5):
- CAALFM_C502660CA (uncharacterized protein)
- GCN3 (translation initiation factor eIF2B subunit alpha)
- NIP1 (translation initiation factor eIF3 subunit c)
- PRT1 (translation initiation factor eIF3 subunit b)
- RPG1A (translation initiation factor eIF3 subunit a)
